Phenotype: Hypoplasia of the corpus callosum
Organism: Homo sapiens
Source: Human Phenotype Ontology gene annotations (part 1 of 2)
Underdevelopment of the corpus callosum.
Identifier: HP:0002079
Synonyms: Corpus callosum hypoplasia; Hypoplasia of corpus callosum; Hypoplastic corpus callosum; Underdevelopment of part of brain called corpus callosum
Parent terms: is a Aplasia/Hypoplasia of the corpus callosum
Child terms with annotated genes: Hypodysplasia of the corpus callosum (1)

Genes with this phenotype in their diseases (486):
- ACBD6: neurodevelopmental disorder with progressive movement abnormalities (OMIM:620785, 5/45)
- ACER3: alkaline ceramidase 3 deficiency (OMIM:617762, 1/1)
- ACO2: infantile cerebellar-retinal degeneration (OMIM:614559, 3/8)
- ACTL6B: developmental and epileptic encephalopathy, 76 (OMIM:618468, 6/10); intellectual developmental disorder with severe speech and ambulation defects (OMIM:618470, 1/4)
- ADAR: Aicardi-Goutières syndrome (ORPHA:51, frequent)
- ADARB1: neurodevelopmental disorder with hypotonia, microcephaly, and seizures (OMIM:618862, 2/4)
- ADAT3: Intellectual disability-strabismus syndrome (ORPHA:363528, very rare)
- ADNP: Helsmoortel-Van der Aa syndrome (ORPHA:404448, occasional)
- AFG2A: microcephaly-intellectual disability-sensorineural hearing loss-epilepsy-abnormal muscle tone syndrome (OMIM:616577, 1/14); Microcephaly-intellectual disability-sensorineural hearing loss-epilepsy-abnormal muscle tone syndrome (ORPHA:457351, occasional)
- AFG2B: neurodevelopmental disorder with hearing loss and spasticity (OMIM:619616)
- AHCY: S-adenosylhomocysteine hydrolase deficiency (ORPHA:88618, frequent)
- AHDC1: AHDC1-related intellectual disability-obstructive sleep apnea-mild dysmorphism syndrome (ORPHA:412069, occasional); AHDC1-related intellectual disability - obstructive sleep apnea - mild dysmorphism syndrome (OMIM:615829, 7/9)
- AIFM1: spondyloepimetaphyseal dysplasia, Bieganski type (OMIM:300232); Leukoencephalopathy-spondyloepimetaphyseal dysplasia syndrome (ORPHA:83629, frequent)
- AIMP2: leukodystrophy, hypomyelinating, 17 (OMIM:618006)
- AKT3: megalencephaly-polymicrogyria-polydactyly-hydrocephalus syndrome 2 (OMIM:615937)
- ALDH6A1: methylmalonate semialdehyde dehydrogenase deficiency (OMIM:614105, 1/1)
- ALDH7A1: Pyridoxine-dependent-developmental and epileptic encephalopathy (ORPHA:3006, frequent)
- ALG12: ALG12-CDG (ORPHA:79324, occasional)
- ALG2: ALG2-CDG (ORPHA:79326, occasional)
- ALG3: ALG3-CDG (ORPHA:79321, very rare)
- ALG8 (ALG8 alpha-1,3-glucosyltransferase): ALG8-CDG (ORPHA:79325, occasional)
- ALX4: frontonasal dysplasia with alopecia and genital anomaly (OMIM:613451)
- AMPD2: pontocerebellar hypoplasia type 9 (OMIM:615809, 8/8); hereditary spastic paraplegia 63 (OMIM:615686, 1/2)
- ANKRD11: 16q24.3 microdeletion syndrome (ORPHA:261250, frequent)
- AP3B2: developmental and epileptic encephalopathy, 48 (OMIM:617276, 2/12)
- AP4B1: hereditary spastic paraplegia 47 (OMIM:614066); Severe intellectual disability and progressive spastic paraplegia (ORPHA:280763, occasional)
- AP4E1: Severe intellectual disability and progressive spastic paraplegia (ORPHA:280763, occasional)
- AP4M1: hereditary spastic paraplegia 50 (OMIM:612936); Severe intellectual disability and progressive spastic paraplegia (ORPHA:280763, occasional)
- AP4S1: Severe intellectual disability and progressive spastic paraplegia (ORPHA:280763, occasional)
- AP5Z1: hereditary spastic paraplegia 48 (OMIM:613647); Autosomal recessive spastic paraplegia type 48 (ORPHA:306511, very frequent)
- APC2: cortical dysplasia, complex, with other brain malformations 10 (OMIM:618677, 11/12)
- ARFGEF2: periventricular heterotopia with microcephaly, autosomal recessive (OMIM:608097)
- ARHGAP31: Adams-Oliver syndrome 1 (OMIM:100300)
- ARID1B: Coffin-Siris syndrome 1 (OMIM:135900)
- ARNT2: Webb-Dattani syndrome (OMIM:615926, 6/6)
- ARSI: Autosomal recessive spastic paraplegia type 66 (ORPHA:401815, frequent)
- ARX: Early infantile developmental and epileptic encephalopathy (ORPHA:1934, occasional)
- ASNS: congenital microcephaly - severe encephalopathy - progressive cerebral atrophy syndrome (OMIM:615574, 1/2)
- ASPM: microcephaly 5, primary, autosomal recessive (OMIM:608716)
- ASXL1: Bohring-Opitz syndrome (ORPHA:97297, frequent); Bohring-Opitz syndrome (OMIM:605039)
- ASXL3: Bainbridge-Ropers syndrome (OMIM:615485, 1/3)
- ATL1: hereditary spastic paraplegia 3A (OMIM:182600, occasional)
- ATN1: congenital hypotonia, epilepsy, developmental delay, and digital anomalies (OMIM:618494, 4/8)
- ATP13A2: Autosomal recessive spastic paraplegia type 78 (ORPHA:513436, frequent)
- ATP6AP2 (ATPase H+ transporting accessory protein 2): X-linked intellectual disability, Hedera type (ORPHA:93952, occasional); intellectual developmental disorder, X-linked, syndromic, Hedera type (OMIM:300423, 1/2)
- ATP6V1A: developmental and epileptic encephalopathy 93 (OMIM:618012)
- ATP9A: neurodevelopmental disorder with poor growth and behavioral abnormalities (OMIM:620242, 1/2)
- AXIN1: craniometadiaphyseal osteosclerosis with hip dysplasia (OMIM:620558, 1/6)
- BCOR: microphthalmia, syndromic 2 (OMIM:300166, 1/11)
- BICD2: spinal muscular atrophy, lower extremity-predominant, 2b, prenatal onset, autosomal dominant (OMIM:618291, 1/2)
- BRAT1 (BRCA1 associated ATM activator 1): neurodevelopmental disorder with cerebellar atrophy and with or without seizures (OMIM:618056)
- BRD4: Cornelia de Lange syndrome 6 (OMIM:620568, 2/12)
- BRF1: Cerebellar-facial-dental syndrome (ORPHA:444072, frequent)
- C2CD3: Orofaciodigital syndrome type 14 (ORPHA:434179, frequent); orofaciodigital syndrome type 14 (OMIM:615948)
- CACNA1E: Early infantile developmental and epileptic encephalopathy (ORPHA:1934, occasional)
- CACNA1I: neurodevelopmental disorder with speech impairment and with or without seizures (OMIM:620114, 1/4)
- CACNA2D1 (calcium voltage-gated channel auxiliary subunit alpha2delta 1): developmental and epileptic encephalopathy 110 (OMIM:620149, 2/2)
- CARS1: microcephaly, developmental delay, and brittle hair syndrome (OMIM:618891, 1/4)
- CARS2 (cysteinyl-tRNA synthetase 2, mitochondrial): Combined oxidative phosphorylation defect type 27 (ORPHA:477774, occasional); combined oxidative phosphorylation defect type 27 (OMIM:616672, 1/1)
- CASK: Early infantile developmental and epileptic encephalopathy (ORPHA:1934, occasional)
- CCDC174: severe hypotonia-psychomotor developmental delay-strabismus-cardiac septal defect syndrome (OMIM:616816)
- CCDC88A: PEHO-like syndrome (OMIM:617507, 3/3)
- CCT3: neurodevelopmental disorder with speech or visual impairment and brain hypomyelination (OMIM:621034, 1/3)
- CDC42: Takenouchi-Kosaki syndrome (OMIM:616737); Takenouchi-Kosaki syndrome (ORPHA:487796, frequent)
- CDK10: Al Kaissi syndrome (OMIM:617694, very rare)
- CDK13 (cyclin dependent kinase 13): congenital heart defects, dysmorphic facial features, and intellectual developmental disorder (OMIM:617360, 1/7)
- CDKL5: Early infantile developmental and epileptic encephalopathy (ORPHA:1934, occasional)
- CEP120: Joubert syndrome 31 (OMIM:617761, 1/4)
- CEP290: Meckel syndrome 4 (OMIM:611134)
- CHMP1A: pontocerebellar hypoplasia type 8 (OMIM:614961, 5/6)
- CIT: microcephaly 17, primary, autosomal recessive (OMIM:617090, 4/5)
- CLCN4: CLCN4-related X-linked intellectual disability syndrome (ORPHA:485350, occasional); intellectual disability, X-linked 49 (OMIM:300114, 1/1)
- CLP1: pontocerebellar hypoplasia type 10 (OMIM:615803, 2/2)
- CNOT3: intellectual developmental disorder with speech delay, autism, and dysmorphic facies (OMIM:618672, 2/12)
- CNTNAP1: lethal congenital contracture syndrome 7 (OMIM:616286); congenital hypomyelinating neuropathy 3 (OMIM:618186)
- COASY: neurodegeneration with brain iron accumulation 6 (OMIM:615643)
- COG2: congenital disorder of glycosylation, type IIq (OMIM:617395, 1/1); COG2-CDG (ORPHA:435934, frequent)
- COG4: COG4-CDG (ORPHA:263501, occasional); COG4-congenital disorder of glycosylation (OMIM:613489, occasional)
- COG6: COG6-congenital disorder of glycosylation (OMIM:614576, 1/6)
- COG7: COG7-congenital disorder of glycosylation (OMIM:608779, 3/3)
- COPB2: microcephaly 19, primary, autosomal recessive (OMIM:617800, 2/2)
- COX7B: linear skin defects with multiple congenital anomalies 2 (OMIM:300887, occasional)
- CRIPT: Rothmund-Thomson syndrome type 3 (OMIM:615789, 1/2)
- CRPPA: muscular dystrophy-dystroglycanopathy (congenital with brain and eye anomalies), type A, 7 (OMIM:614643, 2/6)
- CSPP1: Joubert syndrome 21 (OMIM:615636)
- CTNNA2: cortical dysplasia, complex, with other brain malformations 9 (OMIM:618174, 5/5)
- CTNNB1: Intellectual disability-eye abnormalities-microcephaly-peripheral spasticity syndrome (ORPHA:404473, occasional); severe intellectual disability-progressive spastic diplegia syndrome (OMIM:615075, 1/1)
- CTU2: microcephaly, facial dysmorphism, renal agenesis, and ambiguous genitalia syndrome (OMIM:618142, 1/3)
- CUL4B: intellectual developmental disorder, X-linked, syndromic, Cabezas type (OMIM:300354, occasional)
- CYP2U1 (cytochrome P450 family 2 subfamily U member 1): hereditary spastic paraplegia 56 (OMIM:615030, 3/7); Autosomal recessive spastic paraplegia type 56 (ORPHA:320411, occasional)
- DAG1: Muscle-eye-brain disease with bilateral multicystic leucodystrophy (ORPHA:370997, frequent); muscular dystrophy-dystroglycanopathy (congenital with brain and eye anomalies), type A9 (OMIM:616538, 2/2)
- DARS1: hypomyelination with brain stem and spinal cord involvement and leg spasticity (OMIM:615281, 8/10)
- DARS2: Leukoencephalopathy with brain stem and spinal cord involvement-high lactate syndrome (ORPHA:137898, very rare)
- DCHS1: van Maldergem syndrome 1 (OMIM:601390, 2/4); Cerebrofacioarticular syndrome (ORPHA:314679, occasional)
- DCX (doublecortin): Lissencephaly type 1 due to doublecortin gene mutation (ORPHA:2148, occasional)
- DDHD2 (DDHD domain containing 2): hereditary spastic paraplegia 54 (OMIM:615033, 11/11); Autosomal recessive spastic paraplegia type 54 (ORPHA:320380, frequent)
- DDX3X (DEAD-box helicase 3 X-linked): X-linked intellectual disability-hypotonia-movement disorder syndrome (ORPHA:457260, occasional); intellectual disability, X-linked 102 (OMIM:300958, 13/37); Toriello-Carey syndrome (ORPHA:3338, occasional)
- DDX6 (DEAD-box helicase 6): intellectual developmental disorder with impaired language and dysmorphic facies (OMIM:618653, 2/4)
- DHCR7: Smith-Lemli-Opitz syndrome (OMIM:270400)
- DIAPH1: progressive microcephaly-seizures-cortical blindness-developmental delay syndrome (OMIM:616632, 1/1)
- DMXL2: Early infantile developmental and epileptic encephalopathy (ORPHA:1934, occasional)
- DNA2: Rothmund-Thomson syndrome type 4 (OMIM:620819, 2/7)
- DOCK7: developmental and epileptic encephalopathy, 23 (OMIM:615859, 2/3); Early-onset epileptic encephalopathy-cortical blindness-intellectual disability-facial dysmorphism syndrome (ORPHA:411986, frequent)
- DPAGT1: DPAGT1-CDG (ORPHA:86309, occasional)
- DYNC1H1: cortical dysplasia, complex, with other brain malformations 13 (OMIM:614563, 7/11)
- DYNC1I2: neurodevelopmental disorder with microcephaly and structural brain anomalies (OMIM:618492, 1/3)
- DYRK1A: Intellectual disability syndrome due to a DYRK1A point mutation (ORPHA:464311, occasional); DYRK1A-related intellectual disability syndrome due to 21q22.13q22.2 microdeletion (ORPHA:268261, occasional)
- EARS2: leukoencephalopathy-thalamus and brainstem anomalies-high lactate syndrome (OMIM:614924, 6/11)
- EBP: MEND syndrome (ORPHA:401973, frequent)
- EFNB1: Craniofrontonasal dysplasia (ORPHA:1520, occasional); craniofrontonasal syndrome (OMIM:304110, 1/5)
- EHMT1: Kleefstra syndrome due to a point mutation (ORPHA:261652, occasional)
- EIF2AK2: leukoencephalopathy, developmental delay, and episodic neurologic regression syndrome (OMIM:618877)
- EIF2S3: MEHMO syndrome (OMIM:300148)
- EMC1 (ER membrane protein complex subunit 1): cerebellar atrophy, visual impairment, and psychomotor retardation; (OMIM:616875)
- EMILIN1: arterial tortuosity-bone fragility syndrome (OMIM:620908, 1/4)
- EPRS1: leukodystrophy, hypomyelinating, 15 (OMIM:617951, 4/4)
- ERLIN2: Autosomal spastic paraplegia type 18 (ORPHA:209951, frequent); spastic paraplegia 18b, autosomal recessive (OMIM:611225, occasional)
- ERMARD: 6q terminal deletion syndrome (ORPHA:75857, very frequent)
- EXOC2: neurodevelopmental disorder with dysmorphic facies and cerebellar hypoplasia (OMIM:619306, 1/3)
- EXOC7: neurodevelopmental disorder with seizures and brain atrophy (OMIM:619072)
- EXOC8: neurodevelopmental disorder with microcephaly, seizures, and brain atrophy (OMIM:619076, 3/3)
- EXOSC1: pontocerebellar hypoplasia, type 1F (OMIM:619304, 1/1)
- EXOSC8: pontocerebellar hypoplasia, type 1C (OMIM:616081, 4/8)
- EXTL3: Skeletal dysplasia-T-cell immunodeficiency-developmental delay syndrome (ORPHA:508533, occasional)
- FA2H: Autosomal recessive spastic paraplegia type 35 (ORPHA:171629, frequent); Fatty acid hydroxylase-associated neurodegeneration (ORPHA:329308, frequent); hereditary spastic paraplegia 35 (OMIM:612319)
- FANCB: Fanconi anemia complementation group B (OMIM:300514, 1/6)
- FANCD2 (FA complementation group D2): Fanconi anemia complementation group D2 (OMIM:227646, 4/29)
- FAT4: Cerebrofacioarticular syndrome (ORPHA:314679, occasional); van Maldergem syndrome 2 (OMIM:615546, 1/1)
- FBXL4: mitochondrial DNA depletion syndrome 13 (OMIM:615471)
- FBXW11: neurodevelopmental, jaw, eye, and digital syndrome (OMIM:618914, 2/5)
- FDFT1: squalene synthase deficiency (OMIM:618156, 2/3)
- FDXR: Optic atrophy-ataxia-peripheral neuropathy-global developmental delay syndrome (ORPHA:543470, occasional)
- FEM1B: neurodevelopmental disorder with behavioral, ear, and skeletal abnormalities (OMIM:621263, 1/3)
- FGFR1: encephalocraniocutaneous lipomatosis (OMIM:613001)
- FGFR3: severe achondroplasia-developmental delay-acanthosis nigricans syndrome (OMIM:616482, 3/3); Severe achondroplasia-developmental delay-acanthosis nigricans syndrome (ORPHA:85165, very frequent)
- FIG4: Yunis-Varon syndrome (OMIM:216340, 2/2)
- FKRP: muscular dystrophy-dystroglycanopathy (congenital with brain and eye anomalies), type A1 (OMIM:236670); Congenital muscular dystrophy with intellectual disability (ORPHA:370968, occasional)
- FKTN: muscular dystrophy-dystroglycanopathy (congenital with brain and eye anomalies), type A1 (OMIM:236670)
- FLCN: Potocki-Lupski syndrome (OMIM:610883)
- FLNA: FLNA-related X-linked myxomatous valvular dysplasia (ORPHA:555877, very rare); heterotopia, periventricular, X-linked dominant (OMIM:300049, 3/11)
- FOXG1: FOXG1 disorder (OMIM:613454, 13/15)
- FRA10AC1: neurodevelopmental disorder with growth retardation, dysmorphic facies, and corpus callosum abnormalities (OMIM:620113, 3/5)
- FRMPD4: intellectual developmental disorder, X-linked 104 (OMIM:300983, 1/10)
- GABRA5: developmental and epileptic encephalopathy, 79 (OMIM:618559, 2/2)
- GABRB1: developmental and epileptic encephalopathy, 45 (OMIM:617153, 1/1)
- GAD1: developmental and epileptic encephalopathy 89 (OMIM:619124, 1/9)
- GBA1: Gaucher disease-ophthalmoplegia-cardiovascular calcification syndrome (ORPHA:2072, occasional)
- GBA2: hereditary spastic paraplegia 46 (OMIM:614409, 2/2)
- GCSH: multiple mitochondrial dysfunctions syndrome 7 (OMIM:620423, 2/2)
- GFER: Congenital cataract-progressive muscular hypotonia-hearing loss-developmental delay syndrome (ORPHA:330054, frequent)
- GFM1 (G elongation factor mitochondrial 1): hepatoencephalopathy due to combined oxidative phosphorylation defect type 1 (OMIM:609060, 2/2)
- GFM2: Combined oxidative phosphorylation defect type 39 (ORPHA:565624, occasional)
- GJC2: hereditary spastic paraplegia 44 (OMIM:613206, 3/3)
- GLI3: Greig cephalopolysyndactyly syndrome (OMIM:175700, 4/12)
- GLRX5: spasticity-ataxia-gait anomalies syndrome (OMIM:616859)
- GLUL: congenital brain dysgenesis due to glutamine synthetase deficiency (OMIM:610015, 1/1)
- GLYCTK: D-glyceric aciduria (ORPHA:941, occasional)
- GMPPB: Congenital muscular dystrophy with intellectual disability (ORPHA:370968, occasional)
- GNAO1: developmental and epileptic encephalopathy, 17 (OMIM:615473, 2/4); Early infantile developmental and epileptic encephalopathy (ORPHA:1934, occasional); neurodevelopmental disorder with involuntary movements (OMIM:617493, 2/4)
- GON4L: Li-Takada-Miyake syndrome (OMIM:621212, 1/1)
- GOT2: developmental and epileptic encephalopathy, 82 (OMIM:618721, 3/4)
- GPSM2: Chudley-McCullough syndrome (OMIM:604213)
- GPT2: glutamate pyruvate transaminase 2 deficiency (OMIM:616281); Postnatal microcephaly-infantile hypotonia-spastic diplegia-dysarthria-intellectual disability syndrome (ORPHA:477673, occasional)
- GRIA3 (glutamate ionotropic receptor AMPA type subunit 3): X-linked intellectual disability due to GRIA3 mutations (ORPHA:364028, occasional)
- GRIA4: neurodevelopmental disorder with or without seizures and gait abnormalities (OMIM:617864, 1/5)
- GRIN1: Early infantile developmental and epileptic encephalopathy (ORPHA:1934, occasional); Bilateral generalized polymicrogyria (ORPHA:208447, occasional); neurodevelopmental disorder with or without hyperkinetic movements and seizures, autosomal recessive (OMIM:617820, 1/2); 1 more
- GRIN2A: Early-onset epileptic encephalopathy and intellectual disability due to GRIN2A mutation (ORPHA:289266, occasional); Rolandic epilepsy-speech dyspraxia syndrome (ORPHA:163721, occasional)
- GRM7: Early infantile developmental and epileptic encephalopathy (ORPHA:1934, occasional); neurodevelopmental disorder with seizures, hypotonia, and brain imaging abnormalities (OMIM:618922, 7/8)
- GTF3C3: neurodevelopmental disorder with dysmorphic facies, brain anomalies, and seizures (OMIM:621201, 4/4)
- HACE1: Spastic paraplegia-severe developmental delay-epilepsy syndrome (ORPHA:464282, occasional); spastic paraplegia-severe developmental delay-epilepsy syndrome (OMIM:616756, occasional)
- HIC1: Miller-Dieker syndrome (ORPHA:531, occasional)
- HIVEP2: intellectual developmental disorder, autosomal dominant 43 (OMIM:616977, 2/3)
- HK1: neurodevelopmental disorder with visual defects and brain anomalies (OMIM:618547, 6/7)
- HNRNPK: Neurodevelopmental disorder-craniofacial dysmorphism-cardiac defect-skeletal anomalies syndrome due to a point mutation (ORPHA:453504, occasional); Neurodevelopmental disorder-craniofacial dysmorphism-cardiac defect-skeletal anomalies syndrome due to 9q21.3 microdeletion (ORPHA:352665, occasional)
- HNRNPR: neurodevelopmental disorder with dysmorphic facies and skeletal and brain abnormalities (OMIM:620073, 3/5)
- HPDL: neurodevelopmental disorder with progressive spasticity and brain white matter abnormalities (OMIM:619026, 7/11)
- HS2ST1: neurofacioskeletal syndrome with or without renal agenesis (OMIM:619194, 1/4)
- HSD17B4: d-bifunctional protein deficiency (OMIM:261515, 6/11)
- HTRA2: 3-methylglutaconic aciduria type 8 (OMIM:617248)
- HUWE1: intellectual developmental disorder, X-linked, syndromic, Turner type (OMIM:309590, 2/21)
- IARS2: Leigh syndrome (ORPHA:506, occasional)
- IBA57: Autosomal recessive spastic paraplegia type 74 (ORPHA:468661, very rare); multiple mitochondrial dysfunctions syndrome 3 (OMIM:615330, 1/1)
- IER3IP1: microcephaly, epilepsy, and diabetes syndrome 1 (OMIM:614231)
- IFIH1: Aicardi-Goutières syndrome (ORPHA:51, frequent)
- IFT140: short-rib thoracic dysplasia 9 with or without polydactyly (OMIM:266920, 1/1)
- IFT27: Bardet-Biedl syndrome 19 (OMIM:615996, 1/1)
- IFT52: short-rib thoracic dysplasia 16 with or without polydactyly (OMIM:617102, 1/1)
- IGF1R: growth delay due to insulin-like growth factor I resistance (OMIM:270450)
- KANSL1: Koolen-de Vries syndrome (OMIM:610443)
- KAT8: Li-Ghorbani-Weisz-Hubshman syndrome (OMIM:618974, 2/9)
- KATNB1: lissencephaly 6 with microcephaly (OMIM:616212); Lissencephaly syndrome, Norman-Roberts type (ORPHA:89844, occasional)
- KCNA1: Early infantile developmental and epileptic encephalopathy (ORPHA:1934, occasional)
- KCNK4: facial dysmorphism, hypertrichosis, epilepsy, intellectual/developmental delay, and gingival overgrowth syndrome (OMIM:618381, 1/3)
- KCNQ2: KCNQ2-related developmental and epileptic encephalopathy (ORPHA:439218, occasional); developmental and epileptic encephalopathy, 7 (OMIM:613720, occasional)
- KCNT1 (potassium sodium-activated channel subfamily T member 1): developmental and epileptic encephalopathy, 14 (OMIM:614959, 7/12)
- KCNT2: developmental and epileptic encephalopathy, 57 (OMIM:617771)
- KCTD7: progressive myoclonic epilepsy type 3 (OMIM:611726, 1/2)
- KDM1A (lysine demethylase 1A): palatal anomalies-widely spaced teeth-facial dysmorphism-developmental delay syndrome (OMIM:616728, 2/3); Palatal anomalies-widely spaced teeth-facial dysmorphism-developmental delay syndrome (ORPHA:477993, occasional)
- KDM5A: El Hayek-Chahrour neurodevelopmental disorder (OMIM:620820, 2/5)
- KDM5B: intellectual developmental disorder, autosomal recessive 65 (OMIM:618109)
- KIAA0586: short-rib thoracic dysplasia 14 with polydactyly (OMIM:616546, 3/8)
- KIAA0753: short-rib thoracic dysplasia 21 without polydactyly (OMIM:619479, 2/4)
- KIDINS220: Spastic paraplegia-intellectual disability-nystagmus-obesity syndrome (ORPHA:521390, frequent)
- KIF14: microcephaly 20, primary, autosomal recessive (OMIM:617914, 1/8)
- KIF26A: cortical dysplasia, complex, with other brain malformations 11 (OMIM:620156, 3/5)
- KIF2A: complex cortical dysplasia with other brain malformations 3 (OMIM:615411, 2/2)
- KIF5A: myoclonus, intractable, neonatal (OMIM:617235, 1/1)
- KIF5C: complex cortical dysplasia with other brain malformations 2 (OMIM:615282, 1/1)
- KIF7: Multiple epiphyseal dysplasia-macrocephaly-facial dysmorphism syndrome (ORPHA:166024, frequent); Macrocephaly with Multiple Epiphyseal Dysplasia and Distinctive Facies (OMIM:607131, 3/4)
- KIFBP: Goldberg-Shprintzen megacolon syndrome (ORPHA:66629, occasional); Goldberg-Shprintzen syndrome (OMIM:609460, 2/5)
- KMT2C: Kleefstra syndrome due to a point mutation (ORPHA:261652, occasional)
- L1CAM (L1 cell adhesion molecule): X-linked complicated corpus callosum dysgenesis (OMIM:304100, 2/2)
- LAMB1: cobblestone lissencephaly without muscular or ocular involvement (OMIM:615191, 3/4)
- LARGE1: muscular dystrophy-dystroglycanopathy (congenital with brain and eye anomalies), type A1 (OMIM:236670); Congenital muscular dystrophy with intellectual disability (ORPHA:370968, occasional)
- LGI1: Early infantile developmental and epileptic encephalopathy (ORPHA:1934, occasional)
- LMNB1: microcephaly 26, primary, autosomal dominant (OMIM:619179, 1/6)
- LNPK: neurodevelopmental disorder with epilepsy and hypoplasia of the corpus callosum (OMIM:618090, 3/3)
- LONP1: CODAS syndrome (OMIM:600373); Pyruvate dehydrogenase E1-alpha deficiency (ORPHA:79243, occasional)
- LRRC7: autosomal dominant intellectual developmental disorder 77 (OMIM:621415, 1/1)
- LSM11: Aicardi-Goutières syndrome (ORPHA:51, frequent)
- LSS: alopecia-intellectual disability syndrome 4 (OMIM:618840, 3/10)
- MACF1: lissencephaly 9 with complex brainstem malformation (OMIM:618325, 7/9)
- MAF (MAF bZIP transcription factor): Aymé-Gripp syndrome (ORPHA:1272, occasional)
- MAP1B: periventricular nodular heterotopia 9 (OMIM:618918, 4/6)
- MAPKAPK5: neurocardiofaciodigital syndrome (OMIM:619869, 2/3)
- MAPRE2: skin creases, congenital symmetric circumferential, 2 (OMIM:616734, 2/2)
- MBTPS2: IFAP syndrome 1, with or without BRESHECK syndrome (OMIM:308205)
- MED12L: Nizon-Isidor syndrome (OMIM:618872, 1/7)
- MED25: congenital cataract-microcephaly-nevus flammeus simplex-severe intellectual disability syndrome (OMIM:616449, 3/5); Basel-Vanagaite-Smirin-Yosef syndrome (ORPHA:464738, occasional)
- MEF2C: 5q14.3 microdeletion syndrome (ORPHA:228384, frequent)
- MFSD2A: microcephaly 15, primary, autosomal recessive (OMIM:616486, 3/3)
- MID1: Opitz GBBB syndrome (ORPHA:2745, occasional)
- MOCS1: sulfite oxidase deficiency due to molybdenum cofactor deficiency type A (OMIM:252150)
- MOCS2: sulfite oxidase deficiency due to molybdenum cofactor deficiency type B1 (OMIM:252160)
- MOGS: MOGS-CDG (ORPHA:79330, occasional); MOGS-congenital disorder of glycosylation (OMIM:606056)
- MRPS22 (mitochondrial ribosomal protein S22): hypotonia with lactic acidemia and hyperammonemia (OMIM:611719)
- MT-CO1: MELAS (ORPHA:550, occasional)
- MT-CO2: MELAS (ORPHA:550, occasional)
- MT-CO3: MELAS (ORPHA:550, occasional)
- MT-ND1: MELAS (ORPHA:550, occasional)
- MT-ND4 (mitochondrially encoded NADH dehydrogenase 4): MELAS (ORPHA:550, occasional)
- MT-ND5: MELAS (ORPHA:550, occasional)
- MT-ND6: MELAS (ORPHA:550, occasional)
- MT-TF (mitochondrially encoded tRNA phenylalanine): MELAS (ORPHA:550, occasional)
- MT-TH: MELAS (ORPHA:550, occasional)
- MT-TL1: MELAS (ORPHA:550, occasional)
- MT-TQ: MELAS (ORPHA:550, occasional)
- MT-TS1: MELAS (ORPHA:550, occasional)
- MT-TS2 (mitochondrially encoded tRNA serine 2 (AGU/C)): MELAS (ORPHA:550, occasional)
- MT-TW: MELAS (ORPHA:550, occasional)
- MTHFS: neurodevelopmental disorder with microcephaly, epilepsy, and hypomyelination (OMIM:618367, 1/2)
- MTOR: macrocephaly-intellectual disability-neurodevelopmental disorder-small thorax syndrome (OMIM:616638, 2/3)
- MTRFR: hereditary spastic paraplegia 55 (OMIM:615035, occasional); Autosomal recessive spastic paraplegia type 55 (ORPHA:320375, frequent); Combined oxidative phosphorylation defect type 7 (ORPHA:254930, occasional)
- MYCN: Megalencephaly-Polydactyly Syndrome (OMIM:620748, 2/3)
- NADK2: progressive encephalopathy with leukodystrophy due to DECR deficiency (OMIM:616034, 1/1); Progressive encephalopathy with leukodystrophy due to DECR deficiency (ORPHA:431361, frequent)
- NAE1: neurodevelopmental disorder with dysmorphic facies and ischiopubic hypoplasia (OMIM:620210, 4/4)
- NANS: spondyloepimetaphyseal dysplasia, Genevieve type (OMIM:610442, occasional)
- NARS1: neurodevelopmental disorder with microcephaly, impaired language, and gait abnormalities (OMIM:619091, 1/10)
